Organism: Homo sapiens
Source: MSigDB 2026.2.Hs, GO cellular component

Members (19):
- COL17A1 (collagen type XVII alpha 1 chain)
- EMILIN1 (elastin microfibril interfacer 1)
- EMILIN2 (elastin microfibril interfacer 2)
- EMILIN3 (elastin microfibril interfacer 3)
- LAMA1 (laminin subunit alpha 1)
- LAMA2 (laminin subunit alpha 2)
- LAMB1 (laminin subunit beta 1)
- LAMB2 (laminin subunit beta 2)
- LAMC1 (laminin subunit gamma 1)
- MMRN1 (multimerin 1)
- MMRN2 (multimerin 2)
- NID1 (nidogen 1)
- PLAU (plasminogen activator, urokinase)
- PLAUR (plasminogen activator, urokinase receptor)
- TNC (tenascin C)
- TNN (tenascin N)
- TNR (tenascin R)
- TNXB (tenascin XB)
- VTN (vitronectin)

Set: GOCC_PROTEIN_COMPLEX_INVOLVED_IN_CELL_MATRIX_ADHESION
protein complex involved in cell-matrix adhesion
Exact source: GO:0098637
